# Immune dysregulation-polyendocrinopathy-enteropathy-X-linked syndrome

Organism: Homo sapiens
Source: Orphanet rare diseases and associated genes

A rare immunodysregulatory disease characterized by refractory diarrhea, endocrinopathies, cutaneous involvement, and infections.

Associated genes (1):
- FOXP3 (forkhead box P3): disease-causing germline mutation(s), PMID:11137993

Identifier: ORPHA:37042
Parent terms: is a Syndromic autoimmune enteropathy; is a Immune dysregulation with inflammatory bowel disease; is a Genetic polyendocrinopathy; is a Immunodeficiency syndrome with autoimmunity; is a Polyendocrinopathy
